Therapeutic Target Database, successful target

Drugs by highest clinical status
Approved: Fosfomycin (inhibitor)
Investigative: RWJ-3981 (inhibitor); RWJ-140998 (inhibitor); Aminomethylcyclohexane (inhibitor); EUPATORIOPICRIN (inhibitor); CNICIN (inhibitor); L-Iso-Aspartate (inhibitor); Cyclohexylammonium Ion (inhibitor); CYNAROPICRIN (inhibitor); Uridine-Diphosphate-N-Acetylglucosamine (inhibitor)

Function: Cell wall formation. Adds enolpyruvyl to UDP-n- acetylglucosamine. Target for the antibiotic phosphomycin.
Class: Alkyl aryl transferase
Synonyms: UDP-N-acetylglucosamine enolpyruvyl transferase; UDP-GlcNAcenolpyruvyl transferase; MurA protein; MurA; Enoylpyruvate transferase; EPT
Gene: Bact murA
Target: Bacterial UDP-N-acetylglucosamine carboxyvinyltransferase (Bact murA)
